TDRD10 (Homo sapiens): relations recorded in curated interaction databases

TDRD10 interacts with AGR2 (BioGRID) [PMID 30575818]; PPM1L (BioGRID) [PMID 33961781].